Compound: olomoucine
Species: Homo sapiens
Database: DSigDB
Evidence: ChEMBL activity

Targets (2):
- CYP1A2 (cytochrome P450 family 1 subfamily A member 2): AC50 5011.87 nM
- CYP2D6 (cytochrome P450 family 2 subfamily D member 6 (gene/pseudogene)): AC50 1258.93 nM; Potency 3162.3 nM; Potency 1258.9 nM
